clathrin coat assembly
Aspergillus nidulans FGSC A4, Gene Ontology annotations

The process that results in the assembly of clathrin triskelia into the ordered structure known as a clathrin cage.

Identifier: GO:0048268
Synonyms: clathrin cage assembly
Parent terms: is a protein-containing complex assembly
Aspect: biological process
Evidence codes: IBA biological aspect of ancestor; IEA electronic annotation

Genes annotated directly (2):
- ANIA_02756 (protein slaB): involved in, IBA
- ANIA_05224 (ENTH domain protein): involved in, IEA
